Organism: Homo sapiens
Source: DisGeNET, curated associations
Class: Sign or Symptom

Associated genes (101):
- ABAT (4-aminobutyrate aminotransferase): score 0.30; CTD; 1 papers
- ACAT1 (acetyl-CoA acetyltransferase 1): score 0.30; CTD; 1 papers
- ACHE (acetylcholinesterase (Yt blood group)): score 0.30; CTD; 2 papers
- ADCYAP1 (adenylate cyclase activating polypeptide 1): score 0.30; CTD; 1 papers
- ADORA2A (adenosine A2a receptor): score 0.30; CTD; 1 papers
- ADRA1B (adrenoceptor alpha 1B): score 0.30; CTD; 1 papers
- AGT (angiotensinogen): score 0.30; CTD; 1 papers
- ALAD (aminolevulinate dehydratase): score 0.30; CTD; 1 papers
- ALPL (alkaline phosphatase, biomineralization associated): score 0.30; CTD; 2 papers
- APEX1 (apurinic/apyrimidinic endodeoxyribonuclease 1): score 0.30; CTD; 1 papers
- APOE (apolipoprotein E): score 0.30; CTD; 1 papers
- ATP7A (ATPase copper transporting alpha): score 0.30; CTD; 1 papers
- BCHE (butyrylcholinesterase): score 0.30; CTD; 3 papers
- BDNF (brain derived neurotrophic factor): score 0.30; CTD; 3 papers
- CAT (catalase): score 0.30; CTD; 3 papers
- CCK (cholecystokinin): score 0.30; CTD; 1 papers
- CHAT (choline O-acetyltransferase): score 0.30; CTD; 1 papers
- CHRM1 (cholinergic receptor muscarinic 1): score 0.30; CTD; 5 papers
- CHRNA3 (cholinergic receptor nicotinic alpha 3 subunit): score 0.30; CTD; 1 papers
- CHRNA4 (cholinergic receptor nicotinic alpha 4 subunit): score 0.30; CTD; 2 papers
- CHRNA5 (cholinergic receptor nicotinic alpha 5 subunit): score 0.30; CTD; 2 papers
- CHRNA7 (cholinergic receptor nicotinic alpha 7 subunit): score 0.30; CTD; 5 papers
- CHRNB4 (cholinergic receptor nicotinic beta 4 subunit): score 0.30; CTD; 2 papers
- CLU (clusterin): score 0.30; CTD; 1 papers
- ABCC2 (ATP binding cassette subfamily C member 2): score 0.30; CTD; 1 papers
- CNR1 (cannabinoid receptor 1): score 0.30; CTD; 1 papers
- CRH (corticotropin releasing hormone): score 0.30; CTD; 6 papers
- CYP11A1 (cytochrome P450 family 11 subfamily A member 1): score 0.30; CTD; 1 papers
- DRD1 (dopamine receptor D1): score 0.30; CTD; 2 papers
- DRD2 (dopamine receptor D2): score 0.30; CTD; 3 papers
- DRD3 (dopamine receptor D3): score 0.30; CTD; 1 papers
- FAAH (fatty acid amide hydrolase): score 0.30; CTD; 1 papers
- FGF2 (fibroblast growth factor 2): score 0.30; CTD; 1 papers
- FOXG1 (forkhead box G1): score 0.30; CTD; 1 papers
- FOS (Fos proto-oncogene, AP-1 transcription factor subunit): score 0.30; CTD; 4 papers
- GABRA5 (gamma-aminobutyric acid type A receptor subunit alpha5): score 0.30; CTD; 1 papers
- GAD2 (glutamate decarboxylase 2): score 0.30; CTD; 2 papers
- GAMT (guanidinoacetate N-methyltransferase): score 0.30; CTD; 1 papers
- GNB3 (G protein subunit beta 3): score 0.30; CTD; 1 papers
- GRIK1 (glutamate ionotropic receptor kainate type subunit 1): score 0.30; CTD; 1 papers
- HTR1A (5-hydroxytryptamine receptor 1A): score 0.30; CTD; 3 papers
- HTR1B (5-hydroxytryptamine receptor 1B): score 0.30; CTD; 1 papers
- IDH2 (isocitrate dehydrogenase (NADP(+)) 2): score 0.30; CTD; 1 papers
- IFNB1 (interferon beta 1): score 0.30; CTD; 1 papers
- IL1B (interleukin 1 beta): score 0.30; CTD; 1 papers
- IL6 (interleukin 6): score 0.30; CTD; 1 papers
- IMPA1 (inositol monophosphatase 1): score 0.30; CTD; 1 papers
- INS (insulin): score 0.30; CTD; 2 papers
- KCNA2 (potassium voltage-gated channel subfamily A member 2): score 0.30; CTD; 1 papers
- KCNJ11 (potassium inwardly rectifying channel subfamily J member 11): score 0.30; CTD; 1 papers
- KCNQ2 (potassium voltage-gated channel subfamily Q member 2): score 0.30; CTD; 1 papers
- LEP (leptin): score 0.30; CTD; 1 papers
- LETM1 (leucine zipper and EF-hand containing transmembrane protein 1): score 0.30; CTD; 1 papers
- MECP2 (methyl-CpG binding protein 2): score 0.30; CTD; 1 papers
- MT3 (metallothionein 3): score 0.30; CTD; 1 papers
- NGF (nerve growth factor): score 0.30; CTD; 1 papers
- NGFR (nerve growth factor receptor): score 0.30; CTD; 1 papers
- NOS1 (nitric oxide synthase 1): score 0.30; CTD; 1 papers
- NOS2 (nitric oxide synthase 2): score 0.30; CTD; 1 papers
- NPY (neuropeptide Y): score 0.30; CTD; 3 papers
- OPRK1 (opioid receptor kappa 1): score 0.30; CTD; 2 papers
- OPRM1 (opioid receptor mu 1): score 0.30; CTD; 2 papers
- OXT (oxytocin/neurophysin I prepropeptide): score 0.30; CTD; 6 papers
- PAM (peptidylglycine alpha-amidating monooxygenase): score 0.30; CTD; 1 papers
- PDYN (prodynorphin): score 0.30; CTD; 1 papers
- POLG (DNA polymerase gamma, catalytic subunit): score 0.30; CTD; 2 papers
- POMC (proopiomelanocortin): score 0.30; CTD; 6 papers
- PRKCD (protein kinase C delta): score 0.30; CTD; 1 papers
- PTGS2 (prostaglandin-endoperoxide synthase 2): score 0.30; CTD; 1 papers
- PVALB (parvalbumin): score 0.30; CTD; 1 papers
- REST (RE1 silencing transcription factor): score 0.30; CTD; 1 papers
- SLC1A1 (solute carrier family 1 member 1): score 0.30; CTD; 1 papers
- SLC2A1 (solute carrier family 2 member 1): score 0.30; CTD; 3 papers
- SLC6A1 (solute carrier family 6 member 1): score 0.30; CTD; 1 papers
- SLC6A2 (solute carrier family 6 member 2): score 0.30; CTD; 1 papers
- SLC8A1 (solute carrier family 8 member A1): score 0.30; CTD; 1 papers
- SLC8A3 (solute carrier family 8 member A3): score 0.30; CTD; 1 papers
- SOD2 (superoxide dismutase 2): score 0.30; CTD; 1 papers
- SST (somatostatin): score 0.30; CTD; 3 papers
- SSTR2 (somatostatin receptor 2): score 0.30; CTD; 1 papers
- CDKL5 (cyclin dependent kinase like 5): score 0.30; CTD; 1 papers
- SYN2 (synapsin II): score 0.30; CTD; 1 papers
- TBCD (tubulin folding cofactor D): score 0.30; CTD; 1 papers
- TCF4 (transcription factor 4): score 0.30; CTD; 1 papers
- TRH (thyrotropin releasing hormone): score 0.30; CTD; 2 papers
- TSC1 (TSC complex subunit 1): score 0.30; CTD; 1 papers
- TSC2 (TSC complex subunit 2): score 0.30; CTD; 2 papers
- SLC30A1 (solute carrier family 30 member 1): score 0.30; CTD; 1 papers
- MPDZ (multiple PDZ domain crumbs cell polarity complex component): score 0.30; CTD; 1 papers
- NRP2 (neuropilin 2): score 0.30; CTD; 1 papers
- SIGMAR1 (sigma receptor chaperone 1): score 0.30; CTD; 1 papers
- PNKP (polynucleotide kinase 3'-phosphatase): score 0.30; CTD; 1 papers
- GHRL (ghrelin and obestatin prepropeptide): score 0.30; CTD; 1 papers
- RBFOX1 (RNA binding fox-1 homolog 1): score 0.30; CTD; 1 papers
- CNNM2 (cyclin and CBS domain divalent metal cation transport mediator 2): score 0.30; CTD; 1 papers
- PLPPR1 (phospholipid phosphatase related 1): score 0.30; CTD; 1 papers
- SLC17A7 (solute carrier family 17 member 7): score 0.30; CTD; 1 papers
- SLC12A5 (solute carrier family 12 member 5): score 0.30; CTD; 1 papers
- MIB1 (MIB E3 ubiquitin protein ligase 1): score 0.30; CTD; 1 papers
- PIGM (phosphatidylinositol glycan anchor biosynthesis class M): score 0.30; CTD; 1 papers
- HCN1 (hyperpolarization activated cyclic nucleotide gated potassium channel 1): score 0.30; CTD; 1 papers

Disease: Seizures, Sensory
UMLS: C0751496
